MP:0002733 abnormal thermal nociception
Mus musculus, Enrichr library MGI Mammalian Phenotype 2017

Set type: genes associated with a phenotype

Genes (14):
Prokr1 Trpv1 Apoe Bdkrb1 Nr2f6 Ager Slc6a4 Cdh8 Trpa1 Nos2 F2rl1 Ntsr1 Scn10a L1cam
